microRNA set: NF-kappa B signaling pathway
Species: Rattus norvegicus
Database: miEAA, KEGG mature

microRNAs (20):
- rno-miR-1-3p
- rno-miR-130b-3p
- rno-miR-146a-5p
- rno-miR-15b-5p
- rno-miR-16-5p
- rno-miR-181c-5p
- rno-miR-199a-5p
- rno-miR-203a-3p
- rno-miR-21-5p
- rno-miR-221-5p
- rno-miR-27a-3p
- rno-miR-29a-3p
- rno-miR-34a-5p
- rno-miR-351-3p
- rno-miR-499-5p
- rno-miR-542-3p
- rno-miR-7a-5p
- rno-miR-7b
- rno-miR-98-5p
- rno-miR-9a-5p
